Relations of Homo sapiens ETS2 in curated interaction databases, through Pathway Commons

ETS2 interacts with ANKS6 (IntAct/BioGRID) [PMID 26496610]; ASIC2 (BIND) [PMID 12637547]; AURKB (BIND) [PMID 12637547]; BIRC5 (BIND) [PMID 12637547]; CCL2 (BIND) [PMID 12637547]; CCNQ (IntAct) [PMID 24218572]; CDC27 (BIND) [PMID 12637547]; CDC6 (BIND) [PMID 12637547]; CDK10 (IntAct/BioGRID/HPRD) [PMID 11313931, 18242510, 24218572]; CLU (IntAct) [PMID 35914814]; COP1 (IntAct/BioGRID) [PMID 25117710, 26496610, 26871468]; COPZ2 (BIND) [PMID 12637547]; CREBBP (BioGRID/HPRD) [PMID 10358095, 14722092, 15572696]; CTDP1 (IntAct/BioGRID) [PMID 26496610]; DAD1 (IntAct) [PMID 35914814]; DET1 (BioGRID) [PMID 26871468]; DHX8 (BIND) [PMID 12637547]; DMXL2 (IntAct) [PMID 35914814]; DVL2 (BioGRID) [PMID 34299191]; EGLN2 (IntAct) [PMID 35914814]; EP300 (BioGRID/HPRD) [PMID 10358095, 10942770, 14722092, 15572696]; ERBB2 (BIND) [PMID 12637547]; ERG (BioGRID/HPRD) [PMID 9334186]; ETS1 (DIP/BioGRID/HPRD) [PMID 9334186, 26389665]; EWSR1 (BioGRID) [PMID 24999758].
ETS2 interacts with FOCAD (IntAct) [PMID 35914814]; FOS (BioGRID/HPRD) [PMID 9334186]; GABRD (IntAct) [PMID 35914814]; GATA3 (HPRD) [PMID 10212281]; GGNBP2 (BIND) [PMID 12637547]; GTF3C4 (IntAct) [PMID 35914814]; GTF3C5 (IntAct/BioGRID) [PMID 26496610]; HNRNPH1 (BioGRID) [PMID 26760575]; IMPACT (IntAct/BioGRID) [PMID 26496610]; JUN (BioGRID/HPRD) [PMID 9334186]; KCNJ12 (BIND) [PMID 12637547]; MED13 (BIND) [PMID 12637547]; MRPL14 (IntAct/BioGRID) [PMID 26496610]; NBR2 (BIND) [PMID 12637547]; NCOA1 (BioGRID) [PMID 15788656]; NCOA3 (BIND/BioGRID) [PMID 15788656]; NCOR1 (BIND/BioGRID/HPRD) [PMID 15788656]; NDRG1 (IntAct) [PMID 35914814]; NDUFB5 (IntAct) [PMID 35914814]; NEK8 (BIND) [PMID 12637547]; NFE2L2 (IntAct/BioGRID) [PMID 32911434]; NFKB2 (IntAct/DIP) [PMID 26389665]; NR3C1 (BioGRID/HPRD) [PMID 11279115]; PIK3R5 (BIND) [PMID 12637547]; POU5F1 (BioGRID/HPRD) [PMID 11689681].
ETS2 interacts with PPME1 (IntAct) [PMID 35914814]; PRKACA (IntAct) [PMID 32814053]; RAB34 (BIND) [PMID 12637547]; RPL15 (IntAct) [PMID 35914814]; SERPINE2 (IntAct) [PMID 35914814]; SERPINH1 (IntAct) [PMID 32814053]; SLC25A19 (BIND) [PMID 12637547]; SMARCA4 (BIND/HPRD) [PMID 12637547]; SMARCB1 (HPRD) [PMID 12637547]; SMARCE1 (HPRD) [PMID 12637547]; SPI1 (BioGRID) [PMID 9681824]; SRA1 (BioGRID) [PMID 20398657]; SRC (BIND/HPRD) [PMID 15788656]; SREBF1 (BIND) [PMID 12637547]; STAT5B (HPRD) [PMID 10815800]; TAOK1 (BIND) [PMID 12637547]; TBC1D3 (BIND) [PMID 12637547]; TDP2 (BIND/HPRD) [PMID 12743594]; TERF2IP (IntAct) [PMID 35914814]; TGFBR2 (IntAct) [PMID 32814053]; TP53 (IntAct/DIP/BioGRID) [PMID 18374905, 26331536, 26871468]; TP73 (BioGRID) [PMID 31763674]; TTC3 (IntAct) [PMID 35914814]; TWIST1 (IntAct/BioGRID) [PMID 18598946]; TWIST2 (IntAct/BioGRID) [PMID 18598946].
ETS2 interacts with VPS51 (IntAct/BioGRID) [PMID 26496610]; XPO1 (BioGRID) [PMID 12860972]; ZBTB44 (IntAct) [PMID 35914814]; ZFYVE9 (IntAct/BioGRID/HPRD) [PMID 15231748]; ZMYND11 (BioGRID/HPRD) [PMID 12894593, 28119415].
ETS2 is in a complex with ERG (CORUM) [PMID 9334186]; ETS1 (CORUM) [PMID 9334186]; FOS (CORUM) [PMID 9334186]; JUN (CORUM) [PMID 9334186]; SMARCA4 (CORUM) [PMID 12637547]; SMARCB1 (CORUM) [PMID 12637547].